Organism: Homo sapiens
Source: Harmonizome dataset TISSUES Text-mining Tissue Protein Expression Evidence Scores
Set type: tissue
Association: protein-tissue associations from automated text-mining of biomedical literature
Measurement: association by text-mining

Genes (692):
NCAM1, KLRK1, CD4, IL2, B3GAT1, PRF1, KLRC1, KLRD1, KLRA1P, NCR1, HLA-B, GZMB, KLRB1, KIR2DL1, CD19, KIR3DL1, HLA-C, CD69, MICA, KIR2DL2, KIR3DL2, IFNA1, KLRC2, HLA-E, KIR2DL3,
CD226, IL15, HLA-A, HLA-G, MICB, CD244, CD7, GZMA, ULBP1, GLIS2, TYROBP, LAMP1, TNF, IL2RA, ULBP2, GNLY, CD5, RAE1, ITGAM, TIA1, CD34, FASLG, IL18, CD1D, UNK,
KLRF1, CD48, ULBP3, ITGAL, SH2D1A, TRAC, CD27, CD38, THY1, ICAM1, CXCL10, CXCR3, TNFSF10, KLRG1, STAC, CD79A, CD33, RAG2, STAT4, IL21, CSF2, SLAMF6, SIGLEC7, DHDH, FCGR3A,
AK5, CD247, TLR9, CD40, TBX21, NECTIN2, CD58, UEVLD, CXCL9, B2M, UNC13D, TLR3, IL1B, FOXP3, IL10, SPART, FLT3, IL2RG, CCL3, IL7R, CD86, STX11, CD80, TRIM45, LILRB1,
PTPRC, TFRC, KIR3DL3, CCR7, RAG1, CD40LG, JAK3, TGFB1, IL4, KIR2DS4, IFNG, CCR5, CD68, FCER1G, KLRC3, KLRC4, CD276, NELFCD, SORBS1, STAT1, CX3CR1, SYK, GZMM, LCK, GZMH,
LILRP1, GZMK, TIGIT, IL6, CX3CL1, CD44, CD8A, IFNA2, TNFSF9, CD160, FUT4, CD2, AFF2, TLR4, IL22, NFIL3, RP9, PGM3, CD96, CD84, SRC, CCL2, STAT3, TLR7, IFNB1,
CTLA4, LAIR1, TLR2, CLEC2D, OAT, CXCL11, SLAMF1, SERPINB9, IL1A, ITGA4, VAV1, IL7, IDO1, CCL5, FCGR2B, EOMES, IL12RB1, MYD88, STXBP2, POMC, GATA3, FYN, CD6, FCHSD2, CCL4,
CTSW, CCL13, LTA, PDLIM7, RAET1E, CD22, HSPA4, CD83, IL12B, RNF19B, ERBB2, CD52, NKTR, CCL22, IL32, CD8B, LAIR2, FCRL6, OSTC, SELL, SIGLEC9, SLAMF7, PVR, NCR3, PTPN11,
CD70, RAET1G, LY9, LAG3, LAT, PTPN3, INPP5D, VCAM1, TNFRSF1A, ITGA2, CLEC2B, IL27RA, FCGR1A, CARD17P, CCR2, IGHV3-30, IRF1, CRP, FCGR2C, CXCL12, CD81, TYK2, CD3G, IL18RAP, IFNL3,
LILRA2, IL2RB, CMKLR1, LYST, CCR1, FCGR2A, WAS, TLR8, RAET1L, NKG7, ANXA5, TICAM1, FER, RORC, IL18BP, EBAG9, CCR6, ID2, TNFSF18, KITLG, ALK, TSPO, NCR2, CASP3, JAK2,
CD55, FUT1, RIGI, PIGA, ASRGL1, CD1C, IFNAR1, SMARCA2, CD3D, CEACAM1, RARRES2, FN1, CD163, HLA-F, HCG4P11, HMBOX1, ETS1, ITGB2, NCCRP1, TREM1, ITGAE, DNTT, IL3, S1PR5, TAPBP,
FHL2, RAB27A, ICAM2, C1R, CR1, SELE, PTPRD, IRF6, PTPN12, HRAS, CXCR1, HACE1, CLEC4C, SCYL1, IFNAR2, CCL21, BST2, CRTAM, H1-5, JAK1, EGFR, PAX5, TP53, BAG6, CD59,
PLCG1, HSPD1, TIPARP, CCL17, ZAP70, CD3E, AKT1, CASP8, IL15RA, MAG, CLEC4A, CD300A, LILRA3, EPCAM, TLR1, LTF, ELF4, ITGAX, IRF3, SH2B3, CCL4L2, CCL4L1, DERL2, H1-3, CXCR6,
HSP90B1, LCP2, DLL1, STAT6, HMGB1, HLA-DRB1, MRAP, HLA-DPB1, TNFRSF18, USH2A, LYZ, CTRL, LAT2, IFNA7, ALB, FGL2, CD209, FGFBP2, TF, CD9, IL13, CDK2, XCL1, IFNK, CCL19,
CTSC, PRL, CXCL8, PTPN6, MUC1, ABCB1, RAB3IL1, MPO, DYNLT1, SECTM1, KCTD9, SLC25A30, NECTIN1, POLDIP3, FCAR, AP3B1, VAMP7, GRB2, CXCL1, ACP3, CLEC12A, CCR9, PIK3CD, CCL7, PRDM1,
SELP, CCL8, CD46, SERPINB1, BCL10, GNG8, HRH2, LTBR, ATM, SNX27, CCRL2, MMP10, KRAS, CCR3, PAX2, TNFRSF9, CD37, CD24, C3, VEGFA, IRF2, ICAM3, BCL11B, SERPINA2, PROM1,
PLCG2, IL17A, CMA1, CEACAM8, IFIH1, IRF7, BTLA, NOTCH1, LGALS9, IL10RA, GATA2, IFNA21, HS3ST4, VAT1L, BCL2L1, CSF3, H2AC20, FTL, CALR, H2AC18, H2AC19, SOCS1, FTH1, MADCAM1, PAEP,
IFNA17, IL1RN, SRGN, SELPLG, HBA2, TLR5, ADA, DPP4, SPN, LYN, SEMA4D, HBA1, CD300C, SEZ6L2, INO80D, MIF, CD63, MEX3C, NOS2, S100A9, CXCR5, DOCK8, JUN, NOG, CLEC3A,
LMNA, CLPS, MCM4, HLA-DRB4, CD72, ALPG, ALPL, ALPP, CCL1, EDA, CXCL14, TNFRSF1B, CNTN6, WAPL, SIRPA, IGHV5-51, GLB1, SLAMF8, CAT, LYVE1, MARCHF9, ELANE, CBL, FGR, IL18R1,
BIRC5, MUC16, AFG1L, INS, TNFSF13B, FCGR3B, BCR, VIL1, CEACAM5, SLC6A7, CLEC1A, CLEC10A, MMP9, CRH, SH2D2A, CCL20, SIRPB1, IFT122, IFNE, ADAM17, LTB, TGFB2, ATP5MF, FPR3, HOXB4,
IL21R, YJU2B, IGF1, PMEL, CARS1, TCHH, FCRL1, PIBF1, SH2D1B, CLNK, RANGAP1, ZBTB16, PRDX1, CTSG, MBTPS1, SULT2A1, DCLRE1C, FAS, EBI3, MRC1, LSM1, MPEG1, C9, MBP, RUNX3,
STAT5B, HSP90AA1, KLRG2, FCRL3, CLEC2L, XCR1, KIF23, ISG20, DCT, TYRO3, ITGA5, HSPA1L, LILRA4, CXCL13, ACKR1, CD53, NRAS, FABP9, BAX, SPG7, AXL, TNFRSF14, CD200, CDC42, IL20RB,
MGAT3, HUNK, STAT5A, MTOR, BLNK, SOD2, CALHM6, MOG, AHR, CCR8, F2R, PGR, RGL1, IRF5, FPR2, HDAC9, MAP3K20, IFNA13, CXCR2, TNFSF14, GFER, PCNA, RHBDD3, HOXA10, C5,
TNFSF8, SRSF11, TANK, TNFRSF13C, CRYBG1, BTK, CARD11, KRT222, TOX, FADD, CADM1, DENND1B, CD28, IFNL2, TARP, STXBP5, THPO, LGALS7, CLEC1B, MT1A, MS4A1, NR0B2, BCL2, BCL6, MIPEP,
PLAU, RGS18, CD1B, TOMM40, CILK1, DNAJC17, TCF3, TLR6, PTK2B, CXCL2, PARP1, MGAT5, TRAFD1, IL23A, IL27, TENT4A, RGS8, MARCHF4, RGS1, TXN, FCER2, ATL2, RGS5, MMP25, SSB,
CCL3L1, CD1E, FUT2, MMP16, CST7, TARS1, RGS2, POPDC3, PTGER4, MIR363, MAPK4, TFDP1, CD2AP, VAMP4, KIR2DL4, MAPK12, YKT6, EVPL, FUT7, FRS2, IL12RB2, NOD1, IL4R, EXOC2, MIR26B,
ASGR2, ASGR1, MIR146A, ITK, FOXO3, RALB, NLRP3, CORO1A, SH3BP2, ZHX2, PCDH15, ABL1, CNTN5, TMEM245, XRCC6, NOD2, SHB, PLXNB1, ATG5, NSF, GPR135, CTSA, SERPINB6, TRAF6, MMP2,
ACTB, HNRNPU, GCNT4, RELA, ACTG1, NDUFB9, SERPINA4, CRLF2, TNFRSF25, PRLR, GSTA3, CLEC5A, GSTA4, SLC25A29, GSTA2, SAA1, HBE1

Gene list: large granular lymphocyte
A type of white blood cell that contains granules with enzymes that can kill tumor cells or microbial cells. (BRENDA Tissue and Enzyme Source Ontology, BTO_0004717)
